# regulation of keratinocyte apoptotic process

Organism: Canis lupus familiaris
Source: Gene Ontology annotations
Aspect: biological process
Evidence codes: IEA electronic annotation

Any process that modulates the frequency, rate or extent of keratinocyte apoptotic process.

Genes annotated directly (2):
- ZFP36 (ZFP36 ring finger protein): involved in, IEA
- ZFP36L1 (ZFP36 ring finger protein like 1): involved in, IEA

Further genes annotated to more specific terms (2):
SFRP4, SERPINB13

Identifier: GO:1902172
Parent terms: is a regulation of epithelial cell apoptotic process
Regulates: regulates keratinocyte apoptotic process
Child terms with annotated genes: negative regulation of keratinocyte apoptotic process (1); positive regulation of keratinocyte apoptotic process (1)
